microRNA set: Highly expressed in Neural stem cell
Species: Rattus norvegicus
Database: miEAA, Cellular miRNAome Highly expressed mature

microRNAs (9):
- rno-let-7c-5p
- rno-miR-151-3p
- rno-miR-9a-5p
- rno-miR-30d-5p
- rno-let-7f-5p
- rno-miR-92a-3p
- rno-miR-181a-5p
- rno-miR-92b-3p
- rno-miR-191a-5p
